GDPD3 (Homo sapiens): relations recorded in curated interaction databases

GDPD3 interacts with AIRE (IntAct/BioGRID) [PMID 28514442, 33961781]; ANXA9 (BioGRID) [PMID 33961781]; ATP6AP2 (BioGRID) [PMID 33961781]; CCDC103 (IntAct/BioGRID) [PMID 28514442, 33961781]; CCR1 (BioGRID) [PMID 33961781]; CDKL3 (IntAct/BioGRID) [PMID 32707033]; CUL2 (IntAct/BioGRID) [PMID 21145461]; DYRK3 (IntAct/BioGRID) [PMID 32707033]; E2F6 (BioGRID) [PMID 33961781]; ERCC3 (BioGRID) [PMID 33961781]; FASTK (IntAct/BioGRID) [PMID 32707033]; GABPA (BioGRID) [PMID 33961781]; KDELR2 (BioGRID) [PMID 33961781]; MAP3K6 (IntAct/BioGRID) [PMID 32707033]; MBD4 (BioGRID) [PMID 33961781]; NPPA (IntAct/BioGRID) [PMID 28514442, 33961781]; NT5C1A (BioGRID) [PMID 33961781]; PCGF6 (BioGRID) [PMID 33961781]; PCP4 (BioGRID) [PMID 33961781]; PDE4DIP (IntAct/BioGRID) [PMID 28514442, 33961781]; PEMT (BioGRID) [PMID 33961781]; PI4KAP1 (BioGRID) [PMID 33961781]; PINK1 (BioGRID) [PMID 33961781]; PLD5 (BioGRID) [PMID 33961781]; PRKAG1 (IntAct/BioGRID) [PMID 32707033].
GDPD3 interacts with PTDSS1 (BioGRID) [PMID 33961781]; RIPPLY3 (BioGRID) [PMID 33961781]; SARAF (BioGRID) [PMID 33961781]; SH2D3A (BioGRID) [PMID 33961781]; ST6GALNAC6 (BioGRID) [PMID 33961781]; ST7 (BioGRID) [PMID 33961781]; STX17 (BioGRID) [PMID 33961781]; TBC1D22B (BioGRID) [PMID 33961781]; UPK1A (BioGRID) [PMID 33961781]; ZC3HC1 (BioGRID) [PMID 33961781]; ZIC1 (IntAct/BioGRID) [PMID 28514442, 33961781].